DR1 (down-regulator of transcription 1)
Homo sapiens, ChEA3 tissue library, other lower GI

Content: genes co-expressed with the factor in samples of this tissue

Co-expressed genes (300):
OSBPL8, DCUN1D1, APPL1, PTAR1, TRIM23, MTMR9, LTN1, ZBTB41, STAG2, LIN54, PIK3CA, TMEM106B, UBA6, MAP3K2, UBE3A, KLHL28, DNAJB14, EXOC5, MIB1, ZBTB11, NEDD1, MANEA, ZBTB44, YOD1, LNPEP,
RB1CC1, RNF138, G3BP1, WDR36, STAM2, LRRC40, RBM27, ZNF148, ZNF354C, BAG4, CHIC1, RMP64, HCFC2, EPC2, CASD1, SAMTOR, RCHY1, NHLRC2, TMEM33, HNRNPLL, RAP2A, ZNF17, G2E3, SMAD4, SMAD5,
ACAP2, ZNF181, MED13, ZNF780B, RC3H1, TAS2R14, ZMYM1, SNX13, RBM26, RBPJ, ZBTB33, ZNF12, STRN, DIS3, ZNF644, HECTD2, CEP85L, NUFIP2, ZNF484, GABPA, SLC30A7, TRIM33, ATP11C, MINDY3, RO60,
BCLAF1, GNPDA2, NMD3, ZNF24, SMIM13, ARL5B, LATS1, SPAST, SMARCAD1, POT1, AKAP11, MARCHF7, TBL1XR1, UBE2W, ELMOD2, CACNA2D1, SOCS4, CHD1, SLC30A9, MRPS30, TMEM168, ARMC1, NUP58, TNPO1, ZNF654,
BRAF, ZDHHC17, ERGIC2, SMARCA5, CCNJ, HAUS6, FOXN2, CAPN7, PPP2R5E, NAA30, FBXO3, ZNF260, PPIP5K2, ZNF441, PTBP2, FBXO30, MRPL42, CHML, ARL5A, VMA21, SLC25A46, CLOCK, HS2ST1, ANKRD13C, ABHD13,
ZFX, PHC3, LNPK, RPE, ASF1A, GPR180, TRAPPC13, VPS54, MIER1, QKI, SNX14, TRUB1, XPO4, ATF2, CPSF6, BRWD3, STYX, SUV39H2, SMC6, MSL2, ALG10B, CDC27, LEMD3, BNIP2, GTF2A1,
CRBN, ZNF92, FRS2, TMEM170B, CARNMT1, SHOC2, ZFP1, MAP3K7, INTS2, NECAB1, TENT2, TAF5, RLIM, RB1, SLC25A40, VCPIP1, KATNAL1, ETAA1, PRKCI, HSPA13, LYSMD3, TASOR, SIRT1, ZYG11B, ZBTB6,
DCP2, FEM1B, PTBP3, TMX3, MTX3, SP3, ATG4C, PIAS2, PTPN4, TMED8, PRKD3, DDX6, SP4, FBXO11, AGPS, BIRC2, IMPACT, ZNF770, TBCEL, KLHL9, ZNF678, HLTF, EFCAB7, PDIK1L, DCAF10,
TMED7, PRPF40A, SLC30A6, UHMK1, ZNF227, MKLN1, AEBP2, SCAF11, TMTC3, RASA2, TAS2R20, PLEKHA8, MAP4K5, CPNE3, USP37, SPRED1, ADAM10, ZNF624, ZNF510, YES1, TIPRL, ABCA11P, MTMR6, CCDC117, FAM114A2,
ZFR, AGL, SCYL2, MFAP3, AQR, ATAD1, RICTOR, ETNK1, ABCE1, IBTK, ZFYVE16, POLR2M, RNF139, BTBD10, RPS6KB1, HYCC1, MBTD1, USP45, EXOC8, IPO11, CNOT6L, RBAK, BZW1, ARPP19, TRPC1,
KANSL1L, MAP4K3, GPBP1, FASTKD2, PJA2, SLC36A4, TBC1D23, PPP1R12A, WASHC4, ZNF420, FAR1, NAA25, CHM, ZHX1, EPM2AIP1, PGAP1, DPP8, PPM1A, MATR3, LIN7C, TRIQK, XPO1, BROX, ATP7A, CRYZP1,
CTDSPL2, MARCHF1, GTF2H1, JMY, HACE1, YIPF6, ZNF107, KLHL24, CEP120, PPP1CB, EIF2AK2, RFTN2, TRMT1L, WDR75, LARP4, ZDHHC21, CDK17, TOP2B, GULP1, CACUL1, CCNT1, UBE2D1, USPL1, ZFP28, LIN9
